V1R(WBbt:0004904)
Caenorhabditis elegans, WormEnrichr library Anatomic Associations WormBase 2018

Set type: genes associated with an anatomical structure

Genes (17):
- nhr-25 (Nuclear hormone receptor family member nhr-25)
- cye-1 (G1/S-specific cyclin-E)
- ceh-16 (Homeobox protein engrailed-like ceh-16)
- rnt-1 (Runt-related transcription factor rnt-1)
- scc-1 (Sister chromatid cohesion protein 1)
- dpy-19 (C-mannosyltransferase dpy-19)
- ceh-20 (Homeobox protein ceh-20)
- nhr-168 (Nuclear Hormone Receptor family)
- egl-18 (Putative transcription factor egl-18)
- cdh-3 (Cadherin-3)
- lin-22 (Helix-loop-helix protein lin-22)
- cam-1 (Tyrosine-protein kinase receptor cam-1)
- cki-1 (Cyclin-dependent kinase inhibitor 1)
- peb-1 (FLYWCH-type zinc finger-containing protein peb-1)
- pax-1 (Paired box protein 1 homolog)
- plx-1 (Sema domain-containing protein)
- daf-3 (Smad protein daf-3)
